# PROTEIN QUALITY CONTROL AND UBIQUITIN-PROTEASOME SYSTEM REGULATION

Organism: Homo sapiens
Source: Enrichr library CM4AI U2OS Protein Localization Assemblies
Set type: subunits of a protein complex or assembly
Resource: https://cm4ai.org/

Genes (51):
- HECTD1 (HECT domain E3 ubiquitin protein ligase 1)
- RAD23B (RAD23 nucleotide excision repair protein B)
- ANKRD13D (ankyrin repeat domain 13D)
- UBE3A (ubiquitin protein ligase E3A)
- RABEP1 (rabaptin, RAB GTPase binding effector protein 1)
- ITCH (itchy E3 ubiquitin protein ligase)
- MPLKIP (M-phase specific PLK1 interacting protein)
- WWP1 (WW domain containing E3 ubiquitin protein ligase 1)
- LDAF1 (lipid droplet assembly factor 1)
- RNF216 (ring finger protein 216)
- TANK (TRAF family member associated NFKB activator)
- WBP2 (WW domain binding protein 2)
- WIZ (WIZ zinc finger)
- MB21D2 (Mab-21 domain containing 2)
- DAZAP1 (DAZ associated protein 1)
- CLTA (clathrin light chain A)
- MPG (N-methylpurine DNA glycosylase)
- SYN2 (synapsin II)
- CCDC102A (coiled-coil domain containing 102A)
- RCBTB1 (RCC1 and BTB domain containing protein 1)
- TOLLIP (toll interacting protein)
- RABGEF1 (RAB guanine nucleotide exchange factor 1)
- UBR5 (ubiquitin protein ligase E3 component n-recognin 5)
- CSTF1 (cleavage stimulation factor subunit 1)
- CLTCL1 (clathrin heavy chain like 1)
- URGCP (upregulator of cell proliferation)
- ZNF114 (zinc finger protein 114)
- PLIN2 (perilipin 2)
- USP25 (ubiquitin specific peptidase 25)
- WRNIP1 (WRN helicase interacting protein 1)
- TAX1BP1 (Tax1 binding protein 1)
- BTBD9 (BTB domain containing 9)
- LAPTM4A (lysosomal protein transmembrane 4 alpha)
- DDX1 (DEAD-box helicase 1)
- RABEP2 (rabaptin, RAB GTPase binding effector protein 2)
- TRIM11 (tripartite motif containing 11)
- CUEDC1 (CUE domain containing 1)
- CLTC (clathrin heavy chain)
- NEDD4 (NEDD4 E3 ubiquitin protein ligase)
- STXBP4 (syntaxin binding protein 4)
- VCP (valosin containing protein)
- TBP (TATA-box binding protein)
- DDI2 (DDI proteasomal shuttling factor 2)
- RTCB (RNA 2',3'-cyclic phosphate and 5'-OH ligase)
- EPN1 (epsin 1)
- RAD23A (RAD23 nucleotide excision repair protein A)
- MAPK3 (mitogen-activated protein kinase 3)
- SMURF1 (SMAD specific E3 ubiquitin protein ligase 1)
- TRIM35 (tripartite motif containing 35)
- ENTREP3 (endosomal transmembrane epsin interactor 3)
- TOM1 (target of myb1 membrane trafficking protein)
